Relations of Homo sapiens GPR22 in MSigDB transcription factor motif sets, through Pathway Commons

GPR22 has its expression controlled by ATF3; CEBPD; CEBPG; FOXO4; HOXA9; IRF8; LHX3; MECOM; MEIS1; MYB; NF1; RFX1; VSX1; ZEB1.